MAP3K8 (mitogen-activated protein kinase kinase kinase 8)
Homo sapiens, KEA3, GTEx.coexp library

Content: genes co-expressed with the kinase across GTEx samples

Co-expressed genes (300):
CMTM7, SNHG15, FCGR2B, F13A1, PLEKHG2, GABPB1, RAB20, COL4A1, PRKCH, CSRNP1, HLA-DMB, EMILIN2, CLEC7A, ICAM2, SYNE3, SEMA3F-AS1, MFSD1, REL, DUSP1, MLKL, IL2RA, MCUB, VENTX, RELL1, SWAP70,
CCDC71L, RIT1, RASSF1, MAP3K3, MCL1, GPCPD1, ETS2, PTPN12, IFNGR2, MIR3667HG, MEDAG, PIM1, NFKBIA, KLF6, PIGA, CEBPB, RASA3, RNF135, CD58, IFI16, CD4, ZNFX1, B2M, PLK3, IL1R1,
RILPL2, DENND3, GNAI2, SDCBP, TRIM22, CEBPD, CEMIP2, PLSCR1, GLA, EBLN2, CD68, RBMS2, TNFAIP8, RBMS1, CCRL2, PIK3CA, DCUN1D3, SELP, ADCY7, PIK3R5, CBLB, SLFN11, HELZ2, MMP19, PLEKHO2,
CD84, HLA-DRB6, EVA1C, MYADM, SERTAD1, PTPRE, FOSL2, PPP1R18, GBP2, SOCS3, SNORA52, CD69, DDX60L, GFPT2, RELA, NAMPT, PELI1, CD163, HLA-DMA, SLC15A3, MR1, SP110, ERICH1, VMP1, CLEC2B,
STX4, SAT1, ZNF800, CLIC1, RHBDF2, SNORD83B, NFKB2, NFKBIZ, NOD1, ANKRD44, CSGALNACT2, STAT3, UNC93B1, FOLR2, RELB, PML, STAT5A, TENT2, DPYD, AGFG1, ITPRIP, MED30, MARCO, TANK, HLA-F,
FLI1, NRROS, DUSP6, ADAP2, KDM6B, CXorf38, SNORA48, NEDD9, LYVE1, MAFF, ETS1, PAK2, TNFAIP2, OSMR, TAP1, FPR3, ICAM1, SH3TC1, ST8SIA4, SLC30A7, PIEZO1, CDK2, BATF3, FXYD5, ZNF217,
COLGALT1, DDX47, BNIP2, HLA-DPA1, ZC3H12A, GIMAP5, TMEM106A, PNP, LAIR1, RBPJ, STOM, KLF7, FES, MS4A6A, ACOT9, RAP1B, RAB8B, MSN, SLC39A1, SAMSN1, ELF1, SNAP23, NCKAP1L, UVRAG, IL10RA,
ARPC1B, STK17B, PLSCR3, HELB, STX11, CD93, ERG, CDC42SE1, NFKB1, ZNF267, ARPC5, SNAI1, IFNGR1, TRPV2, IFNAR2, MFNG, CHSY1, CMAHP, KIAA0040, PTPN1, STK4, TNFAIP3, LRRC32, NFIL3, IRF1,
ZFP36, THEMIS2, SH2B3, SERTAD3, IL6, MAPK1IP1L, MIR22HG, CASP4, CD86, IL3RA, SLC71A1, SNORD10, MS4A4A, WIPF1, ADPGK, ELF4, HDAC7, ARID5A, MOB1A, EIF4A1, TAMALIN, HLA-DRB1, HLA-DRA, ARHGDIA, ZC3HAV1,
ALPK1, GPR183, BCL3, SUSD6, KAT6A, JUNB, TFEC, SP100, DLC1, PTPN2, STAT6, FAM91A1, SP140L, SBNO2, NAGA, CCNL1, IQGAP1, IL18R1, VSIG4, ADAM17, UGCG, GADD45B, RNF122, CTSC, SDE2,
MYC, PTEN, HLA-DPB1, NABP1, MSR1, CNOT8, TYMP, STING1, PICALM, DOCK11, MAN2B1, TNFRSF1A, SNORD35B, CD302, NUMB, MGAT1, IL15RA, KLF2, ZNF394, PLAU, RIPK2, SERPING1, IRAK3, PNRC1, IL4R,
SNORA70, APOL3, IL10, TMEM35B, HAVCR2, KCTD20, CLEC1A, RHOA, RARA, PPP1R15B, FAS, TNFRSF10A, NXT1, DRAM1, RBM7, SNORA27, CHD1, DOCK2, EML3, CD99P1, TRIM38, MCMBP, LCP2, ITPKC, TGFB1
